# Myopathy congenital

Organism: Homo sapiens
Source: Enrichr library Rare Diseases AutoRIF Gene Lists
Set type: genes associated with a disease
Resource: https://amp.pharm.mssm.edu/geneshot/

Genes (109):
CRPPA, ECEL1, GAL, CAPS, PIP, AGPAT2, PALM, RAPSN, RHO, ACVR1, MYH3, TNNT1, CHKB, CA2, POMGNT1, DNM2, KY, MTMR1, PRKN, MYH7, VCP, POMT2, MTM1, FKTN, KIT,
COL6A1, MYOT, BAG3, DPAGT1, KLHL40, DYSF, CASP3, ACTA1, MUSK, SACS, COL6A3, SELENON, PGM1, MTMR2, MBNL1, C3, MYH2, LDB3, CAST, TNNI2, CLC, RYR3, CHRNE, NEB, FKRP,
TRPV4, DMD, CAV1, POMT1, FLNC, MTMR14, ARC, ABHD5, HP, DAG1, SCN4A, CACNA1S, FBN2, MSC, BICD2, FBN1, C2, CNBP, CFL2, FHL1, TPM2, MMD, ATP2A1, COIL, CRYAB,
COLQ, GLE1, CAVIN1, NAV1, GK, POLE, GNE, TGFB1, TPM3, PNPLA2, LAMA2, LMNA, NUCLEOLIN, DMPK, ITGA7, ERG, COL6A2, TTN, DOK7, GMPPB, BIN1, STIM1, GFPT1, CLCN1, RYR2,
CAPN3, MAL, POLG, RYR1, SMN1, DNAJB6, ORAI1, TNNT3, PLEC
